Compound: BAZ2-ICR
Species: Homo sapiens
Database: Probes & Drugs

Targets (4):
- BAZ2B (bromodomain adjacent to zinc finger domain 2B): inhibitor, antagonist; biochemical pActivity 6.77
- CECR2 (CECR2 histone acetyl-lysine reader): biochemical pActivity 5.81
- SCN2A (sodium voltage-gated channel alpha subunit 2): biochemical pActivity 5.18
- BAZ2A (bromodomain adjacent to zinc finger domain 2A): inhibitor, antagonist; biochemical pActivity 6.96
